Organism: Homo sapiens
Source: DisGeNET, all sources
Class: Neoplastic Process

Score 0.3 or more (1):
NFKBIA

Score 0.1 to 0.3 (1):
MUC5B

Score below 0.1, mostly text-mined (134):
CDKN2A, GSTM1, TP53, GSTT1, H3P10, MMP9, LOC108004545, BCL2, EGF, EGFR, ERCC1, SMAD3, MMP2, PIK3CA, PIK3CB, PIK3CD, PIK3CG, STAT3, VEGFA, PDLIM7, SMUG1, MIR145, MIR20A, CNE-2, AGER,
AKT1, ANXA2, APC, CCND1, BST2, BTG1, CD44, CDH1, EGR1, ERBB2, ERCC2, ETS1, EZH2, FLNA, FN1, GATA4, GSTP1, HGF, HLA-DRB4, HLA-E, HSPA4, HSP90AA1, IGF1, IGF1R, IL6,
CXCL8, IL10, IL18, IRF7, KIF2A, EPCAM, MDM2, MMP1, ABCC1, MT2A, NNMT, NPAS2, NPC1, YBX1, PIGR, PLK1, MAP2K7, PVT1, RAB27B, RAD51, MOK, RBL2, RELA, RPA1, SAA1,
SOX2, SPP1, SYT1, TBX2, NKX2-1, TNF, TRIP6, XRCC1, XRCC3, CXCR4, TFPI2, HMGA2, ARID1A, BAP1, PPM1D, HAT1, TNFRSF10A, PROM1, SLIT2, MDC1, KIF20A, PDPN, IMMT, RAB18, SUN1,
NAA80, BBC3, PCDH17, CD274, F11R, PHF20, BPIFA1, LAPTM4B, ADAMTS9, TWSG1, PRDM13, GORASP1, MARCKSL1, WNK1, WLS, BCL2L12, OSCP1, ARHGAP42, IL23R, MIR100, MIR203A, MIR21, MIR28, MIR299, MIR29C,
MIR34B, MIR335, MIR346, MIR92B, IRAG1-AS1, HOTTIP, CCAT1, CASC9, LOC110806263

Disease: Malignant neoplasm of nasopharynx
UMLS: C0153392
